# hyperammonemia

Organism: Homo sapiens
Source: Harmonizome dataset HPO Gene-Disease Associations
Set type: phenotype
Association: gene-phenotype associations by mapping disease genes to disease phenotypes
Measurement: association by data aggregation

An increased concentration of ammonia in the blood. (Human Phenotype Ontology, HP_0001987)

Genes (34):
TUFM, MMUT, SLC22A5, TMEM70, ASL, SERAC1, CPT1A, CPS1, SLC7A7, CPT2, OTC, SLC25A20, CYC1, HLCS, PCCA, NAGS, ATPAF2, ASS1, HADHB, MCCC1, MMAB, GLUL, SLC25A15, HMGCL, CA5A,
MMAA, PCCB, GLUD1, BTD, ARG1, UQCRC2, SLC25A13, MCCC2, HADHA

Link: http://compbio.charite.de/hpoweb/showterm?id=HP:0001987
